Organism: Homo sapiens
Source: KEA3, PIPs library
Content: binding partners predicted by PIPs

Interacting proteins (54):
- MDH2 (malate dehydrogenase 2)
- KRT6C (keratin 6C)
- H1-2 (H1.2 linker histone, cluster member)
- BARD1 (BRCA1 associated RING domain 1)
- DYNC1LI1 (dynein cytoplasmic 1 light intermediate chain 1)
- RAP1B (RAP1B, member of RAS oncogene family)
- H3-3A (H3.3 histone A)
- KPNA6 (karyopherin subunit alpha 6)
- H2AC25 (H2A clustered histone 25)
- H1-3 (H1.3 linker histone, cluster member)
- ATR (ATR checkpoint kinase)
- PER2 (period circadian regulator 2)
- RFC1 (replication factor C subunit 1)
- RGS14 (regulator of G protein signaling 14)
- CHTF18 (chromosome transmission fidelity factor 18)
- CCNB2 (cyclin B2)
- ATAD2 (ATPase family AAA domain containing 2)
- GTF2B (general transcription factor IIB)
- LIG1 (DNA ligase 1)
- NFIA (nuclear factor I A)
- PTPRF (protein tyrosine phosphatase receptor type F)
- KPNA5 (karyopherin subunit alpha 5)
- H1-4 (H1.4 linker histone, cluster member)
- NPR2 (natriuretic peptide receptor 2)
- PRKAA1 (protein kinase AMP-activated catalytic subunit alpha 1)
- BRCA1 (BRCA1 DNA repair associated)
- MCM3 (minichromosome maintenance complex component 3)
- MSH6 (mutS homolog 6)
- CDC6 (cell division cycle 6)
- UNG (uracil DNA glycosylase)
- CCNE2 (cyclin E2)
- DUSP6 (dual specificity phosphatase 6)
- H3-4 (H3.4 histone, cluster member)
- YWHAB (tyrosine 3-monooxygenase/tryptophan 5-monooxygenase activation protein beta)
- EPS15 (epidermal growth factor receptor pathway substrate 15)
- H2AX (H2A.X variant histone)
- H2AC20 (H2A clustered histone 20)
- H1-1 (H1.1 linker histone, cluster member)
- KPNB1 (karyopherin subunit beta 1)
- CDC7 (cell division cycle 7)
- SMC3 (structural maintenance of chromosomes 3)
- OSBPL11 (oxysterol binding protein like 11)
- FLT1 (fms related receptor tyrosine kinase 1)
- H3C1 (H3 clustered histone 1)
- H4C1 (H4 clustered histone 1)
- E2F1 (E2F transcription factor 1)
- H1-0 (H1.0 linker histone)
- CCNB1 (cyclin B1)
- CHEK1 (checkpoint kinase 1)
- CREBBP (CREB binding lysine acetyltransferase)
- NBN (nibrin)
- H1-5 (H1.5 linker histone, cluster member)
- KAT6B (lysine acetyltransferase 6B)
- TP53 (tumor protein p53)

Kinase: CHEK2 (checkpoint kinase 2)
